Gene list: Nasal_cavity
Species: Homo sapiens
Database: Enrichr library Jensen TISSUES
Set type: genes or proteins expressed in a tissue or cell type
Resource: http://tissues.jensenlab.org/

Genes (24):
AVPR2, CD79A, CNGA2, CXCL11, DCXR, ENO2, FOS, GNGT2, IK, KRT7, MAEA, NCAM1, NUTM1, OLFM2, OMP, RHNO1, SCYL1, TAC1, TIA1, TMTC1, TRPM5, U2SURP, UCHL1, VN1R1
